Organism: Homo sapiens
Source: Human Phenotype Ontology gene annotations

Genes with this phenotype in their diseases (11):
- GJB2 (gap junction protein beta 2): KID syndrome (ORPHA:477, occasional)
- IL10RA (interleukin 10 receptor subunit alpha): inflammatory bowel disease 28 (OMIM:613148, 1/1)
- GJB6 (gap junction protein beta 6): KID syndrome (ORPHA:477, occasional)
- KRT17 (keratin 17): pachyonychia congenita 2 (OMIM:167210)
- IL10RB (interleukin 10 receptor subunit beta): inflammatory bowel disease 25 (OMIM:612567, 1/1)
- XIAP (X-linked inhibitor of apoptosis): X-linked lymphoproliferative disease due to XIAP deficiency (OMIM:300635)
- IL17RA (interleukin 17 receptor A): immunodeficiency 51 (OMIM:613953, 12/22)
- SAT1 (spermidine/spermine N1-acetyltransferase 1): Keratosis follicularis spinulosa decalvans (ORPHA:2340, frequent)
- MBTPS2 (membrane bound transcription factor peptidase, site 2): keratosis follicularis spinulosa decalvans, X-linked (OMIM:308800); Keratosis follicularis spinulosa decalvans (ORPHA:2340, frequent)
- KRT6B (keratin 6B): pachyonychia congenita 2 (OMIM:167210)
- LRP1 (LDL receptor related protein 1): Keratosis follicularis spinulosa decalvans (ORPHA:2340, frequent)

Further genes annotated to more specific terms (2):
- COPZ1 (coat protein complex I subunit zeta 1)
- IVNS1ABP (influenza virus NS1A binding protein)

Phenotype: Folliculitis
Inflammatory cells within the wall and ostia of the hair follicle, creating a follicular-based pustule.
Identifier: HP:0025084
Synonyms: Follicular pustule; Hair follicle inflammation
Parent terms: is a Inflammatory abnormality of the skin
Child terms with annotated genes: Furuncle (2)
